# TG(18:0/14:1(9Z)/20:2n6)

Organism: Homo sapiens
Source: Harmonizome dataset HMDB Metabolites of Enzymes
Set type: metabolite
Association: protein-metabolite associations by manual literature curation
Measurement: association by literature curation

Genes (34):
- APOA1 (apolipoprotein A1)
- APOA4 (apolipoprotein A4)
- APOA5 (apolipoprotein A5)
- APOB (apolipoprotein B)
- APOC3 (apolipoprotein C3)
- APOE (apolipoprotein E)
- CD36 (CD36 molecule (CD36 blood group))
- CEL (carboxyl ester lipase)
- CES1 (carboxylesterase 1)
- CETP (cholesteryl ester transfer protein)
- CPT1A (carnitine palmitoyltransferase 1A)
- CPT1B (carnitine palmitoyltransferase 1B)
- CPT2 (carnitine palmitoyltransferase 2)
- DGAT1 (diacylglycerol O-acyltransferase 1)
- DGAT2 (diacylglycerol O-acyltransferase 2)
- LIPA (lipase A, lysosomal acid type)
- LIPC (lipase C, hepatic type)
- LIPE (lipase E, hormone sensitive type)
- LIPF (lipase F, gastric type)
- LIPG (lipase G, endothelial type)
- LPL (lipoprotein lipase)
- MGLL (monoglyceride lipase)
- MOGAT1 (monoacylglycerol O-acyltransferase 1)
- MOGAT2 (monoacylglycerol O-acyltransferase 2)
- MOGAT3 (monoacylglycerol O-acyltransferase 3)
- MTTP (microsomal triglyceride transfer protein)
- P4HB (prolyl 4-hydroxylase subunit beta)
- PLB1 (phospholipase B1)
- PNLIP (pancreatic lipase)
- PNLIPRP1 (pancreatic lipase related protein 1)
- PNLIPRP2 (pancreatic lipase related protein 2 (gene/pseudogene))
- PNPLA3 (patatin like domain 3, 1-acylglycerol-3-phosphate O-acyltransferase)
- PNPLA4 (patatin like domain 4, phospholipase and triacylglycerol lipase)
- SLC27A1 (solute carrier family 27 member 1)

Link: http://www.hmdb.ca/metabolites/HMDB44871
